# Congenital Deafness with Inner Ear Agenesis, Microtia, and Microdontia

Organism: Rattus norvegicus
Source: Rat Genome Database disease ontology annotations
Evidence codes: ISO sequence orthology

Genes annotated directly (1):
- Fgf3 (fibroblast growth factor 3): ISO from CTD; ISO from OMIM; ISO from ClinVar PMID:17236138

Identifier: DOID:9005439
Synonyms: Congenital Deafness with Labyrinthine Aplasia, Microtia, and Microdontia; DEAFNESS WITH LABYRINTHINE APLASIA, MICROTIA, AND MICRODONTIA; Deafness with Labyrinthine Aplasia Microtia and Microdontia (LAMM); deafness with Lamm; FGF3-RELATED DISORDER; FGF3-RELATED DISORDERS
Parent terms: is a sensorineural hearing loss; is a Congenital Microtia; is a Tooth Abnormalities
